Transcription factor: POGK (pogo transposable element derived with KRAB domain)
Species: Homo sapiens
Database: ChEA3 tissue library, pancreas
Content: genes co-expressed with the factor in samples of this tissue

Co-expressed genes (300):
MFAP3, STARD7, CANX, MAPK1, UBE3C, DNAJC14, PTPN11, GTF3C4, RBM12, HDLBP, EXOC2, COPB1, POLR2B, COPB2, DHX9, ECPAS, CAPRIN1, DHX15, TRAPPC8, CAND1, NUP133, FAM20B, CLTC, RAD23B, ZFYVE9,
UBE4A, ICMT, UHMK1, SNX19, TXNDC5, XRCC5, TEX2, SOCS7, NUFIP2, RTL6, CHUK, PDS5A, EPRS1, ITCH, PANK3, ZFR, ARFGEF2, STT3B, RPRD1A, CUL3, KLHL12, DCTN4, UBFD1, ARCN1, FBXW11,
SND1, DIP2B, ELP1, YME1L1, SCRN1, API5, PIK3R4, TRIM37, SLC39A9, UBQLN1, RAB3GAP1, SELENOI, COPG1, PIKFYVE, IARS1, HYOU1, G3BP1, TASOR2, YTHDF3, AP1G1, ZMYND11, EXOC8, SP3, GCC1, CSDE1,
SMCR8, TARS1, CRKL, PRDM4, TRAPPC10, STAG1, SLC39A6, PAFAH1B1, TNPO1, SMAD4, ANKRD13C, SS18, TM9SF2, DDB1, NCKAP1, LINC02693, PUM2, PDCD6IP, ATRN, SEC23B, RANBP2, G3BP2, PCNX1, IQGAP1, NUP58,
MED23, ADAR, DUSP3, FYTTD1, RC3H2, LEMD3, ZNF317, SPAST, BLTP2, SMU1, SLC9A6, SPIN1, ZC3H11A, ZNF263, ATMIN, TNKS2, CAMSAP1, VPS54, EFL1, SEC61A1, TXLNA, USO1, DDX3X, MIB1, CDC42,
ZRANB1, C6orf62, XPO4, BTRC, GSR, ATF2, KIDINS220, ZZZ3, LMBR1, TOMM70, VCP, SKIC3, SLC30A6, WDR82, ZFP91, ASCC3, GPD2, SMARCA5, TRAPPC11, SCAF8, RAP2A, GZF1, TMX2P1, TIGD2, INTS2,
RPN1, CMTM4, XPOT, XRCC6, FAM168B, NOP9, ZNF770, IGF2R, PPM1H, VIRMA, WASHC4, SMG8, CDV3, ATP2C1, SPTLC1, HNRNPK, PRRC1, PPP6R3, WDR47, CPD, GPR180, RALGAPB, SMARCAD1, CTNNB1, PPP1R15B,
ZNF252P, FEM1B, NOMO1, RPS6KC1, FAN1, ABCD3, AZIN1, LARS1, SCYL2, MAPRE1, YWHAG, HNRNPC, DCAF1, SETD7, STT3A, MSL2, WDFY1, BBS10, GTF2A1, EIF4B, EGLN1, OSBP, PRPF8, SOCS5, UBP1,
SOCS4, IPO5, ZNF146, ZBTB41, ANKFY1, M6PR, CSNK1A1, PTK2, SLC35A5, COG6, SEC22B, SEPTIN2, MAN2A1, DCAF17, PRKAR1A, EXT2, PLRG1, HSDL1, SETD3, EFR3A, TCAF1P1, ANKRD40, CLCN3, KLHDC10, ACTR8,
DENND11, CHM, MFN1, SGPL1, BRPF3, POLR3B, PSMD1, EXOC5, KLHL9, FAM169A, GFM1, ADO, ZNF510, NAA30, ABCE1, SSR3, NUP205, DHX40, PPP4R3B, ZBED6, USP34, CMTR2, SMAD5, ZMPSTE24, RLIM,
EDEM1, RAD21, PPP4R1, DDX6, CDC27, ATP6V1A, GDI2, CNOT1, WDR7, CAPN7, CCNT1, TBC1D14, EFCAB14, CTNNA1, TMEM181, HSPA4, USP22, GNB1, KAT14, AMFR, MTNAP1, PARG, MIER3, USP7, ACOX1,
KPNA1, SOCS6, SMIM13, RMND5A, EXTL3, FUBP1, CYP51A1, USP38, CALR, C6orf89, MED13, ILRUN, LRP11, AGFG1, HADHA, LARP4, MCFD2, BPNT2, EPB41L5, EIF2AK3, GNS, ZBTB33, WDR11, ZNF304, MSANTD4
